Organism: Drosophila melanogaster
Source: Gene Ontology annotations
Aspect: molecular function
Evidence codes: IBA biological aspect of ancestor; IDA direct assay; IEA electronic annotation; IGI genetic interaction; ISS sequence or structural similarity

Genes annotated directly (3):
- sigmar (salivary glands marred): enables, ISS
- Diap1 (Death-associated inhibitor of apoptosis 1): enables, IDA PMID:11337486; IGI with Drice PMID:16485033; IGI with Dronc PMID:16485033; IGI with Dark PMID:16485033; 2 more
- Diap2 (Death-associated inhibitor of apoptosis 2): enables, IDA PMID:11337486; IBA; IEA

GO term: cysteine-type endopeptidase inhibitor activity involved in apoptotic process
Binds to and stops, prevents or reduces the activity of a cysteine-type endopeptidase involved in the apoptotic process.
Identifier: GO:0043027
Parent terms: is a cysteine-type endopeptidase regulator activity involved in apoptotic process
